GO term: neuromuscular synaptic transmission
Species: Homo sapiens
Database: Gene Ontology annotations
Description: The process of synaptic transmission from a neuron to a muscle, across a synapse.
Identifier: GO:0007274
Parent terms: is a chemical synaptic transmission
Child terms with annotated genes: synaptic transmission involved in micturition (4)
Aspect: biological process
Evidence codes: IBA biological aspect of ancestor; IEA electronic annotation; IMP mutant phenotype; ISS sequence or structural similarity; TAS traceable author statement

Genes annotated directly (7):
- CHRM1 (cholinergic receptor muscarinic 1): involved in, IEA
- CHRNA1 (cholinergic receptor nicotinic alpha 1 subunit): acts upstream of or within, IMP PMID:9221765 | involved in, IBA
- DTNA (dystrobrevin alpha): involved in, TAS PMID:9119373
- VPS54 (VPS54 subunit of GARP complex): involved in, IEA
- CHRNB1 (cholinergic receptor nicotinic beta 1 subunit): involved in, IMP PMID:8651643
- KIF1B (kinesin family member 1B): involved in, ISS
- STAC3 (SH3 and cysteine rich domain 3): involved in, IMP PMID:23736855

Genes annotated directly: involved in, IBA (10):
CHAT, SLC5A7, CHRNA6, CHRNA3, CHRNA5, FCHSD2, CHRNA2, FCHSD1, CHRNB3, CHRNA4

Further genes annotated to more specific terms (3):
- CHRNB4 (cholinergic receptor nicotinic beta 4 subunit)
- CHRNB2 (cholinergic receptor nicotinic beta 2 subunit)
- CHRNA7 (cholinergic receptor nicotinic alpha 7 subunit)
